GO term: apical dendrite
Species: Canis lupus familiaris
Database: Gene Ontology annotations
Description: A dendrite that emerges near the apical pole of a neuron. In bipolar neurons, apical dendrites are located on the opposite side of the soma from the axon.
Identifier: GO:0097440
Parent terms: is a dendrite
Aspect: cellular component
Evidence codes: IEA electronic annotation

Genes annotated directly (1):
- MAP2 (microtubule associated protein 2): is active in, IEA

Genes annotated directly: located in, IEA (4):
OSBP2, NEURL1, SEZ6, CLU
